Hypoplasia of optic disc
Homo sapiens, DisGeNET, all sources

UMLS: C1298695
Class: Congenital Abnormality

Score 0.1 to 0.3 (30):
- APC (APC regulator of Wnt signaling pathway)
- CACNA1F (calcium voltage-gated channel subunit alpha1 F)
- CHN1 (chimerin 1)
- GNAT1 (G protein subunit alpha transducin 1)
- GNB3 (G protein subunit beta 3)
- GRM6 (glutamate metabotropic receptor 6)
- HNRNPU (heterogeneous nuclear ribonucleoprotein U)
- TRPM1 (transient receptor potential cation channel subfamily M member 1)
- NFIX (nuclear factor I X)
- PAX6 (paired box 6)
- PDE6B (phosphodiesterase 6B)
- RHO (rhodopsin)
- GRK1 (G protein-coupled receptor kinase 1)
- SAG (S-antigen visual arrestin)
- HESX1 (HESX homeobox 1)
- SLC24A1 (solute carrier family 24 member 1)
- SNAP29 (synaptosome associated protein 29)
- GDF3 (growth differentiation factor 3)
- MAFB (MAF bZIP transcription factor B)
- POLR3A (RNA polymerase III subunit A)
- DDHD2 (DDHD domain containing 2)
- CABP4 (calcium binding protein 4)
- SALL4 (spalt like transcription factor 4)
- NYX (nyctalopin)
- SRD5A3 (steroid 5 alpha-reductase 3)
- COL25A1 (collagen type XXV alpha 1 chain)
- CACNA2D4 (calcium voltage-gated channel auxiliary subunit alpha2delta 4)
- LRIT3 (leucine rich repeat, Ig-like and transmembrane domains 3)
- GDF6 (growth differentiation factor 6)
- GPR179 (G protein-coupled receptor 179)

Score below 0.1, mostly text-mined (1):
- MYP1 (myopia 1 (X-linked))
